# PMC10536768__F3

Organism: Homo sapiens
Source: Harmonizome dataset PFOCR Pathway Figure Associations 2024
Set type: pathway
Association: protein-pathway associations extracted from figures in published literature
Measurement: association by literature curation

Innate Immune Response to Viral Vectors in Gene Therapy (Pathway Figure Optical Character Recognition, )

Genes (7):
IRF7 IRF3 TBK1 TLR9 TLR2 MYD88 CGAS

Study: PMC10536768
Link: https://pfocr.wikipathways.org/figures/PMC10536768__F3.html
